cell-cell adhesion involved in mesendodermal cell migration
Danio rerio, ZFIN single-gene phenotypes, by affected structure or process

The attachment of mesendodermal cells to each other that contributes to the establishment of cell polarity that is part of the directed movement of the cells of the mesendoderm.

Identifier: GO:0003370
Parent terms: is a cell-cell adhesion involved in ameboidal cell migration; is a cell-cell adhesion involved in gastrulation; part of establishment of cell polarity involved in mesendodermal cell migration
Aspect: biological process

Genes whose perturbation gives this phenotype (2):
- cdh1 (cadherin 1, type 1, E-cadherin (epithelial)): (disrupted) WT + MO3-cdh1 ZDB-PUB-100119-17
- tdgf1 (teratocarcinoma-derived growth factor 1): (disrupted) tdgf1<unspecified/unspecified> ZDB-PUB-100119-17
